Organism: Caenorhabditis elegans
Source: WormCat

Genes (185):
bli-1 bli-2 bli-6 cle-1 col-10 col-101 col-102 col-103 col-104 col-105 col-106 col-107 col-108 col-109 col-110 col-111 col-113 col-114 col-115 col-116 col-117 col-118 col-119 col-12 col-120
col-121 col-122 col-123 col-124 col-125 col-126 col-127 col-128 col-129 col-13 col-130 col-131 col-132 col-133 col-135 col-137 col-138 col-139 col-14 col-140 col-141 col-142 col-143 col-144 col-145
col-146 col-147 col-148 col-149 col-150 col-151 col-152 col-153 col-154 col-155 col-156 col-157 col-158 col-159 col-160 col-161 col-162 col-163 col-164 col-165 col-166 col-167 col-168 col-169 col-17
col-170 col-171 col-172 col-173 col-174 col-175 col-176 col-177 col-178 col-179 col-180 col-181 col-182 col-183 col-184 col-185 col-186 col-187 col-19 col-2 col-20 col-3 col-33 col-34 col-35
col-36 col-37 col-38 col-39 col-40 col-41 col-42 col-43 col-44 col-45 col-46 col-47 col-48 col-49 col-50 col-51 col-52 col-53 col-54 col-55 col-56 col-58 col-60 col-61 col-62
col-63 col-64 col-65 col-68 col-69 col-7 col-71 col-72 col-73 col-74 col-75 col-76 col-77 col-78 col-79 col-8 col-80 col-81 col-83 col-84 col-85 col-86 col-87 col-88 col-89
col-9 col-90 col-91 col-92 col-93 col-94 col-95 col-96 col-97 col-98 col-99 cutl-23 dpy-10 dpy-13 dpy-14 dpy-17 dpy-2 dpy-3 dpy-31 dpy-4 dpy-5 dpy-7 dpy-8 dpy-9 F59F5.4
H17B01.2 let-2 lon-3 ram-2 rol-1 rol-6 rol-8 sqt-1 sqt-2 sqt-3

Category: Extracellular material: collagen
